# PMC6547541-13059 2019 1713 MOESM2 ESM.xlsx-Eig DN-Unnamed 59

Organism: Homo sapiens
Source: Enrichr library Rummagene signatures
Set type: gene sets mined from supplementary tables of open-access papers
Resource: https://rummagene.com/

Labelled down (40):
- TBC1D16 (TBC1 domain family member 16)
- PRDM16 (PR/SET domain 16)
- SGK1 (serum/glucocorticoid regulated kinase 1)
- RAF1 (Raf-1 proto-oncogene, serine/threonine kinase)
- ZFHX3 (zinc finger homeobox 3)
- PLA2G1B (phospholipase A2 group IB)
- VTN (vitronectin)
- TNFRSF10A (TNF receptor superfamily member 10a)
- SLC9A1 (solute carrier family 9 member A1)
- UBA7 (ubiquitin like modifier activating enzyme 7)
- TRAF7 (TNF receptor associated factor 7)
- ZBTB7B (zinc finger and BTB domain containing 7B)
- RIPK3 (receptor interacting serine/threonine kinase 3)
- TC2N (tandem C2 domains, nuclear)
- PROX1 (prospero homeobox 1)
- PPRC1 (PPARG related coactivator 1)
- TNFRSF10C (TNF receptor superfamily member 10c)
- TNFRSF10D (TNF receptor superfamily member 10d)
- TRPM4 (transient receptor potential cation channel subfamily M member 4)
- ZMIZ2 (zinc finger MIZ-type containing 2)
- TST (thiosulfate sulfurtransferase)
- WWC1 (WW and C2 domain containing 1)
- SAV1 (salvador family WW domain containing protein 1)
- TSKU (tsukushi, small leucine rich proteoglycan)
- RPS6KB2 (ribosomal protein S6 kinase B2)
- TNFRSF10B (TNF receptor superfamily member 10b)
- ZFP36L1 (ZFP36 like 1 zinc finger CCCH-type)
- TP53I11 (tumor protein p53 inducible protein 11)
- TLR3 (toll like receptor 3)
- POLR2H (RNA polymerase II, I and III subunit H)
- ZYX (zyxin)
- POLD4 (DNA polymerase delta 4, accessory subunit)
- SMO (smoothened, frizzled class receptor)
- RBPJ (recombination signal binding protein for immunoglobulin kappa J region)
- RELB (RELB proto-oncogene, NF-kB subunit)
- OCLN (occludin)
- SMPDL3B (sphingomyelin phosphodiesterase acid like 3B)
- SLC26A9 (solute carrier family 26 member 9)
- TCF3 (transcription factor 3)
- YAP1 (Yes1 associated transcriptional regulator)

Study: PMC6547541
